POU6F2 (Homo sapiens): relations recorded in curated interaction databases

POU6F2 interacts with ACTN3 (IntAct/BioGRID) [PMID 32296183]; ADGRG2 (HPRD) [PMID 15174051]; ADRA1B (HPRD) [PMID 15174051]; AGA (HPRD) [PMID 15174051]; AGR2 (IntAct) [PMID 32296183]; AHSG (HPRD) [PMID 15174051]; AIRIM (IntAct/BioGRID) [PMID 32296183]; ALB (HPRD) [PMID 15174051]; AMPD3 (HPRD) [PMID 15174051]; ANKRD10 (IntAct/BioGRID) [PMID 32296183]; AP1M1 (HPRD) [PMID 15174051]; AP4E1 (HPRD) [PMID 15174051]; APOA1 (HPRD) [PMID 15174051]; APOA2 (HPRD) [PMID 15174051]; APOA4 (HPRD) [PMID 15174051]; APOC1 (HPRD) [PMID 15174051]; APOC2 (HPRD) [PMID 15174051]; APOC3 (HPRD) [PMID 15174051]; APOE (HPRD) [PMID 15174051]; ARHGEF6 (IntAct/BioGRID) [PMID 32296183]; ASB13 (IntAct/BioGRID) [PMID 32296183]; ATM (HPRD) [PMID 15174051]; BANP (IntAct/BioGRID) [PMID 32296183]; BBC3 (HPRD) [PMID 15174051]; BFSP2 (IntAct/BioGRID) [PMID 32296183].
POU6F2 interacts with BHLHE40 (IntAct/BioGRID) [PMID 32296183]; C5 (IntAct/BioGRID) [PMID 32296183]; CABLES1 (HPRD) [PMID 15174051]; CAMTA1 (HPRD) [PMID 15174051]; CCHCR1 (IntAct/BioGRID) [PMID 32296183]; CCNC (IntAct/BioGRID) [PMID 32296183]; CCNK (IntAct/BioGRID) [PMID 32296183]; CDC23 (IntAct/BioGRID) [PMID 32296183]; CDC37 (IntAct/BioGRID) [PMID 32296183]; CDC45 (HPRD) [PMID 15174051]; CDCP1 (HPRD) [PMID 15174051]; CDKN2C (IntAct/BioGRID) [PMID 32296183]; CEP44 (HPRD) [PMID 15174051]; CFB (HPRD) [PMID 15174051]; CFD (HPRD) [PMID 15174051]; CFH (HPRD) [PMID 15174051]; CHAF1A (IntAct/BioGRID) [PMID 32296183]; CHKB (HPRD) [PMID 15174051]; CIB3 (IntAct/BioGRID) [PMID 32296183]; CINP (IntAct/BioGRID) [PMID 32296183]; CLCA2 (HPRD) [PMID 15174051]; CNOT1 (HPRD) [PMID 15174051]; CRB1 (HPRD) [PMID 15174051]; CROT (HPRD) [PMID 15174051]; CSNK2A1 (IntAct/BioGRID) [PMID 32296183].
POU6F2 interacts with CST3 (HPRD) [PMID 15174051]; CSTF2 (IntAct/BioGRID) [PMID 32296183]; CTNNA3 (IntAct/BioGRID) [PMID 32296183]; CTSL (HPRD) [PMID 15174051]; DCD (HPRD) [PMID 15174051]; DDX6 (IntAct/BioGRID) [PMID 32296183]; DERL1 (HPRD) [PMID 15174051]; DGKG (HPRD) [PMID 15174051]; DICER1 (HPRD) [PMID 15174051]; DLL1 (BioGRID) [PMID 33961781]; DMD (HPRD) [PMID 15174051]; DTNB (IntAct/BioGRID) [PMID 32296183]; DYDC1 (IntAct/BioGRID) [PMID 32296183]; EBF1 (IntAct/BioGRID) [PMID 32296183]; EIF3F (IntAct/BioGRID) [PMID 32296183]; EIF4EBP1 (IntAct/BioGRID) [PMID 32296183]; EPHB6 (IntAct/BioGRID) [PMID 32296183]; F2 (HPRD) [PMID 15174051]; F7 (HPRD) [PMID 15174051]; FGA (HPRD) [PMID 15174051]; FHL2 (IntAct/BioGRID) [PMID 32296183]; FN1 (HPRD) [PMID 15174051]; FNDC3B (IntAct/BioGRID) [PMID 32296183]; FOSB (IntAct/BioGRID) [PMID 32296183]; GABBR1 (HPRD) [PMID 15174051].
POU6F2 interacts with GARIN5B (HPRD) [PMID 15174051]; GCM2 (IntAct/BioGRID) [PMID 32296183]; GCN1 (HPRD) [PMID 15174051]; GFAP (HPRD) [PMID 15174051]; GJC2 (HPRD) [PMID 15174051]; GLIS2 (IntAct/BioGRID) [PMID 32296183]; GMEB2 (IntAct/BioGRID) [PMID 32296183]; GOLGA6L9 (IntAct/BioGRID) [PMID 32296183]; GRAP2 (HPRD) [PMID 15174051]; GSN (HPRD) [PMID 15174051]; HGS (IntAct/BioGRID) [PMID 32296183]; HIVEP1 (BioGRID) [PMID 32296183]; HNF1B (IntAct/BioGRID) [PMID 32296183]; HNRNPL (BioGRID) [PMID 28611215]; HOXC5 (IntAct/BioGRID) [PMID 32296183]; HOXC8 (IntAct/BioGRID) [PMID 32296183]; HOXD13 (BioGRID) [PMID 33961781]; HP (HPRD) [PMID 15174051]; HPX (HPRD) [PMID 15174051]; HSPA4 (IntAct/BioGRID) [PMID 32296183]; IGDCC4 (HPRD) [PMID 15174051]; IGFN1 (IntAct/BioGRID) [PMID 32296183]; IGHG1 (HPRD) [PMID 15174051]; IGKC (HPRD) [PMID 15174051]; IMPDH2 (IntAct/BioGRID) [PMID 32296183].
POU6F2 interacts with IQUB (IntAct/BioGRID) [PMID 32296183]; IRX4 (IntAct/BioGRID) [PMID 32296183]; ISX (IntAct/BioGRID) [PMID 32296183]; ITGA2 (HPRD) [PMID 15174051]; ITGB5 (HPRD) [PMID 15174051]; ITIH1 (HPRD) [PMID 15174051]; JARID2 (HPRD) [PMID 15174051]; KCNMA1 (HPRD) [PMID 15174051]; KDF1 (IntAct/BioGRID) [PMID 32296183]; KIF5B (IntAct/BioGRID) [PMID 32296183]; KLHL11 (IntAct/BioGRID) [PMID 32296183]; KLK3 (HPRD) [PMID 15174051]; KPNA5 (IntAct/BioGRID) [PMID 32296183]; KPNA6 (IntAct/BioGRID) [PMID 32296183]; KRT1 (HPRD) [PMID 15174051]; KRT10 (HPRD) [PMID 15174051]; KRT13 (HPRD) [PMID 15174051]; KRT14 (HPRD) [PMID 15174051]; KRT16 (HPRD) [PMID 15174051]; KRT5 (HPRD) [PMID 15174051]; KRT6A (HPRD) [PMID 15174051]; KRT6B (HPRD) [PMID 15174051]; KRT9 (HPRD) [PMID 15174051]; KRTAP8-1 (IntAct/BioGRID) [PMID 32296183]; L3MBTL2 (IntAct/BioGRID) [PMID 32296183].
POU6F2 interacts with LARP4 (IntAct/BioGRID) [PMID 32296183]; LAT (HPRD) [PMID 15174051]; LDB3 (HPRD) [PMID 15174051]; LMNB2 (IntAct/BioGRID) [PMID 32296183]; LMO3 (IntAct/BioGRID) [PMID 32296183]; LNX1 (IntAct/BioGRID) [PMID 32296183]; LONRF1 (IntAct/BioGRID) [PMID 32296183]; MAGEA12 (IntAct/BioGRID) [PMID 32296183]; MAPK9 (IntAct/BioGRID) [PMID 32296183]; MEIS2 (IntAct/BioGRID) [PMID 32296183]; MIA2 (HPRD) [PMID 15174051]; MIEN1 (IntAct/BioGRID) [PMID 32296183]; MLLT10 (IntAct/BioGRID) [PMID 32296183]; MORF4L2 (IntAct/BioGRID) [PMID 32296183]; MSRB3 (IntAct/BioGRID) [PMID 32296183]; MSX2 (IntAct/BioGRID) [PMID 32296183]; MYL4 (HPRD) [PMID 15174051]; MYL7 (IntAct/BioGRID) [PMID 32296183]; MYO15B (BioGRID) [PMID 32296183]; NCOA3 (HPRD) [PMID 15174051]; NEUROG3 (IntAct/BioGRID) [PMID 32296183]; NFYC (IntAct/BioGRID) [PMID 32296183]; NKX3-2 (IntAct/BioGRID) [PMID 32296183]; NLRC4 (HPRD) [PMID 15174051]; NME7 (IntAct/BioGRID) [PMID 32296183].
POU6F2 interacts with NPHS1 (HPRD) [PMID 15174051]; NUP62CL (IntAct/BioGRID) [PMID 32296183]; OAZ3 (IntAct/BioGRID) [PMID 32296183]; OBSL1 (HPRD) [PMID 15174051]; OIP5 (IntAct/BioGRID) [PMID 32296183]; OPLAH (IntAct/BioGRID) [PMID 32296183]; OPTN (IntAct/BioGRID) [PMID 32296183]; OR2T6 (HPRD) [PMID 15174051]; OR3A2 (HPRD) [PMID 15174051]; OR8D2 (HPRD) [PMID 15174051]; PADI4 (IntAct/BioGRID) [PMID 32296183]; PALB2 (HPRD) [PMID 15174051]; PARVG (IntAct/BioGRID) [PMID 32296183]; PCDH1 (HPRD) [PMID 15174051]; PCED1B (HPRD) [PMID 15174051]; PDE4B (HPRD) [PMID 15174051]; PDE6H (IntAct/BioGRID) [PMID 32296183]; PDZRN4 (HPRD) [PMID 15174051]; PEG3 (HPRD) [PMID 15174051]; PF4V1 (HPRD) [PMID 15174051]; PIBF1 (BioGRID) [PMID 32296183]; PKN1 (IntAct/BioGRID) [PMID 32296183]; PLA2G4F (HPRD) [PMID 15174051]; PLAAT1 (IntAct) [PMID 32296183]; PLAG1 (HPRD) [PMID 15174051].
POU6F2 interacts with PM20D2 (IntAct/BioGRID) [PMID 32296183]; POLR3C (IntAct/BioGRID) [PMID 32296183]; POU2F1 (IntAct/BioGRID) [PMID 32296183]; PPBP (HPRD) [PMID 15174051]; PPIL1 (IntAct/BioGRID) [PMID 32296183]; PPIP5K2 (IntAct/BioGRID) [PMID 32296183]; PRG4 (HPRD) [PMID 15174051]; PROP1 (IntAct/BioGRID) [PMID 32296183]; PRR20A (BioGRID) [PMID 32296183]; PRR20B (BioGRID) [PMID 32296183]; PRR20C (BioGRID) [PMID 32296183]; PRR20D (IntAct/BioGRID) [PMID 32296183]; PRR20E (BioGRID) [PMID 32296183]; PRSS3 (HPRD) [PMID 15174051]; QRICH1 (IntAct/BioGRID) [PMID 32296183]; QTRT2 (HPRD) [PMID 15174051]; RAD23B (IntAct/BioGRID) [PMID 32296183]; RANBP2 (HPRD) [PMID 15174051]; RANBP3 (HPRD) [PMID 15174051]; RBM39 (IntAct/BioGRID) [PMID 32296183]; RBPMS (IntAct/BioGRID) [PMID 32296183]; RELA (BioGRID) [PMID 32296183]; RESF1 (HPRD) [PMID 15174051]; RLF (HPRD) [PMID 15174051]; RYR2 (HPRD) [PMID 15174051].
POU6F2 interacts with SACS (HPRD) [PMID 15174051]; SCAF1 (HPRD) [PMID 15174051]; SCN5A (HPRD) [PMID 15174051]; SEC61B (HPRD) [PMID 15174051]; SEMA6C (HPRD) [PMID 15174051]; SERPING1 (HPRD) [PMID 15174051]; SETX (HPRD) [PMID 15174051]; SGO2 (HPRD) [PMID 15174051]; SH3BP5 (HPRD) [PMID 15174051]; SIX1 (IntAct/BioGRID) [PMID 32296183]; SLA2 (HPRD) [PMID 15174051]; SLC1A5 (HPRD) [PMID 15174051]; SLC25A13 (HPRD) [PMID 15174051]; SLC9A8 (HPRD) [PMID 15174051]; SMAD5 (IntAct/BioGRID) [PMID 32296183]; SMYD1 (IntAct/BioGRID) [PMID 32296183]; SORBS3 (HPRD) [PMID 15174051]; SORL1 (IntAct/BioGRID) [PMID 32296183]; SOX10 (IntAct/BioGRID) [PMID 32296183]; SPAST (HPRD) [PMID 15174051]; SPATA31A7 (HPRD) [PMID 15174051]; SSUH2 (IntAct/BioGRID) [PMID 32296183]; ST13 (HPRD) [PMID 15174051]; STAC (IntAct/BioGRID) [PMID 32296183]; STRA8 (IntAct/BioGRID) [PMID 32296183].
POU6F2 interacts with TBX6 (IntAct/BioGRID) [PMID 32296183]; TCEA2 (IntAct/BioGRID) [PMID 32296183]; TENT5B (IntAct/BioGRID) [PMID 32296183]; THADA (IntAct/BioGRID) [PMID 32296183]; THAP1 (IntAct/BioGRID) [PMID 32296183]; THRAP3 (HPRD) [PMID 15174051]; TIAM1 (HPRD) [PMID 15174051]; TLN2 (HPRD) [PMID 15174051]; TLX2 (IntAct/BioGRID) [PMID 32296183]; TLX3 (IntAct/BioGRID) [PMID 32296183]; TMEM115 (HPRD) [PMID 15174051]; TNPO2 (IntAct/BioGRID) [PMID 32296183]; TNXB (IntAct/BioGRID) [PMID 32296183]; TP53BP1 (IntAct/BioGRID) [PMID 32296183]; TRAPPC11 (HPRD) [PMID 15174051]; TRIM73 (BioGRID) [PMID 32296183]; TRIM74 (IntAct) [PMID 32296183]; TRIML2 (IntAct/BioGRID) [PMID 32296183]; TSC1 (IntAct/BioGRID) [PMID 32296183]; TSC22D1 (HPRD) [PMID 15174051]; TSEN15 (IntAct/BioGRID) [PMID 32296183]; TTC19 (IntAct/BioGRID) [PMID 32296183]; TTC23 (IntAct/BioGRID) [PMID 32296183]; TTN (HPRD) [PMID 15174051]; TTPAL (HPRD) [PMID 15174051].
POU6F2 interacts with TTR (HPRD) [PMID 15174051]; UBAC1 (IntAct/BioGRID) [PMID 32296183]; UFSP1 (IntAct/BioGRID) [PMID 32296183]; VAX2 (IntAct/BioGRID) [PMID 32296183]; VENTX (IntAct/BioGRID) [PMID 32296183]; VEZF1 (IntAct/BioGRID) [PMID 32296183]; VPS9D1 (IntAct/BioGRID) [PMID 32296183]; XPOT (IntAct/BioGRID) [PMID 32296183]; ZBTB24 (IntAct/BioGRID) [PMID 32296183]; ZBTB4 (IntAct/BioGRID) [PMID 32296183]; ZFHX2 (BioGRID) [PMID 32296183]; ZFHX3 (IntAct/BioGRID) [PMID 32296183]; ZFP1 (IntAct/BioGRID) [PMID 32296183]; ZFP91 (BioGRID) [PMID 32296183]; ZIM2 (IntAct/BioGRID) [PMID 32296183]; ZMYND12 (IntAct/BioGRID) [PMID 32296183]; ZNF148 (IntAct/BioGRID) [PMID 32296183]; ZNF232 (HPRD) [PMID 15174051]; ZNF292 (HPRD) [PMID 15174051]; ZNF319 (IntAct/BioGRID) [PMID 32296183]; ZNF34 (BioGRID) [PMID 32296183]; ZNF384 (BioGRID) [PMID 32296183]; ZNF410 (IntAct/BioGRID) [PMID 32296183]; ZNF574 (IntAct/BioGRID) [PMID 32296183].